# GLIOBLASTOMA CELL

Organism: Homo sapiens
Source: Enrichr library TISSUES Curated 2025
Set type: genes or proteins expressed in a tissue or cell type
Resource: https://tissues.jensenlab.org/Search

Genes (23):
UBAC1 APH1A SDF2 RIN1 KIF13A VTI1B SPRED2 NANOS2 MAP4K4 CDK13 SGK1 BLTP2 FAM234A CCND2 TNNC1 CENPU PHF20 APH1B NDUFA2 SPRED1 KCNMA1 TMED1 AMOTL2
